Dendritic cells, Blood
Mus musculus, singleCellBase

Subtypes: Plasmacytoid dendritic cell progenitor
Papers: CD47 blockade augmentation of trastuzumab antitumor efficacy dependent on antibody-dependent cellular phagocytosis | The genomic organization and expression pattern of the low-affinity Fc gamma receptors (FcgammaR) in the G_ttingen minipig | B1 oligomerization regulates PML nuclear body biogenesis and leukemogenesis | Nascent transcript and single-cell RNA-seq analysis defines the mechanism of action of the LSD1 inhibitor INCB059872 in myeloid leukemia
Tissue: Blood

Markers, PMID 31689243 (2):
Siglech, Xcr1

Markers, PMID 30564855 (16):
Itgb7 Ifi30 Cd209a Itgax Thbd Cd24a Tlr13 H2-Eb1 Cd74 Clec10a Cd38 Flt3 Napsa Ahr H2-Aa Syngr2

Markers, PMID 31439836 (1):
Cd209a

Markers, PMID 32422235 (2):
Ly6d, Siglech
